Infantile-onset generalized dyskinesia with orofacial involvement
Homo sapiens, Orphanet rare diseases and associated genes

A rare hyperkinetic movement disorder characterized by delayed motor development and infantile onset of axial hypotonia and a generalized hyperkinetic movement disorder, principally with dyskinesia of the limbs and trunk, and facial involvement including orolingual dyskinesia, drooling, and dysarthria. Variable hyperkinetic movements may include a jerky quality, intermittent chorea and ballismus. Brain imaging is normal and cognitive performance is typically preserved.

Identifier: ORPHA:494526
Parent terms: is a Focal, segmental or multifocal dystonia; is a Rare syndromic intellectual disability without multiple congenital anomalies/dysmorphic syndrome

Associated genes (1):
- PDE10A (phosphodiesterase 10A): disease-causing germline mutation(s), PMID:27058446
